Kinase: SIK2 (salt inducible kinase 2)
Organism: Homo sapiens
Source: KEA3, PhosphoSitePlus 2021 library
Content: substrates from PhosphoSitePlus

Substrates (5):
CEP250, PIK3R1, SIK2, CDK5R1, HDAC5
